Organism: Mus musculus
Source: miEAA, miRBase Seed family mature

microRNAs (1):
- mmu-miR-190b-3p

microRNA set: CUGAAUG
